Organism: Mus musculus
Source: Rat Genome Database disease ontology annotations
Evidence codes: IAGP association of genotype and phenotype; ISO sequence orthology

Genes annotated directly (4):
- Cntnap2 (contactin associated protein-like 2): ISO from ClinVar PMID:18414213; ISO from CTD PMID:19896112; ISO from ClinVar PMID:25741868
- H1f4 (H1.4 linker histone, cluster member): ISO from ClinVar PMID:25081361
- Nrxn1 (neurexin I): ISO from CTD PMID:19896112
- Tcf4 (transcription factor 4): IAGP from MouseDO; ISO from OMIM; ISO from ClinVar PMID:12032737; 2 more

Disease: Pitt-Hopkins syndrome
A syndrome characterized by intellectual disability and developmental delay, breathing problems, recurrent seizures, and distinctive facial features and that has material basis in heterozygous de novo mutations in the TCF4 gene in chromosome 18q21.
Identifier: DOID:0060488
Synonyms: PTHS; severe epileptic encephalopathy, with autonomic dysfunction; syndromal mental retardation, with intermittent hyperventilation
Parent terms: is a autosomal dominant disease; is a intellectual disability; is a epilepsy; is a syndrome; is a Hyperventilation
Child terms with annotated genes: cortical dysplasia-focal epilepsy syndrome (1); Pitt-Hopkins-like syndrome 2 (1)
